Organism: Caenorhabditis elegans
Source: Gene Ontology annotations
Aspect: cellular component
Evidence codes: IBA biological aspect of ancestor; IEA electronic annotation

Genes annotated directly (2):
- egl-45: part of, IBA
- eif-3.E: part of, IBA; IEA

GO term: eukaryotic translation initiation factor 3 complex, eIF3e
An eukaryotic translation initiation factor 3 complex that contains the PCI-domain protein eIF3e.
Identifier: GO:0071540
Synonyms: eIF3e-containing eukaryotic translation initiation factor 3 complex
Parent terms: is a eukaryotic translation initiation factor 3 complex
